calcium ion binding (GO:0005509)
Mus musculus, miEAA, GO Annotations indirect mature

microRNAs (307):
mmu-miR-132-3p, mmu-miR-124-5p, mmu-miR-302a-3p, mmu-miR-93-5p, mmu-miR-30c-5p, mmu-let-7c-5p, mmu-miR-452-5p, mmu-miR-875-3p, mmu-miR-129-5p, mmu-miR-292a-5p, mmu-miR-195a-5p, mmu-miR-30e-5p, mmu-miR-344e-3p, mmu-miR-5135, mmu-miR-129-2-3p, mmu-miR-743b-3p, mmu-miR-294-3p, mmu-miR-466d-5p, mmu-miR-3060-3p, mmu-miR-204-5p, mmu-miR-466n-5p, mmu-miR-466f, mmu-miR-1897-3p, mmu-miR-106b-5p, mmu-miR-290a-5p,
mmu-miR-27b-3p, mmu-miR-302b-3p, mmu-miR-3065-5p, mmu-miR-339-5p, mmu-miR-363-3p, mmu-miR-18a-5p, mmu-miR-3092-3p, mmu-miR-3473c, mmu-miR-99a-5p, mmu-miR-411-5p, mmu-miR-29a-3p, mmu-miR-669n, mmu-miR-574-5p, mmu-miR-24-3p, mmu-miR-1958, mmu-miR-3080-3p, mmu-miR-5101, mmu-miR-126a-3p, mmu-miR-539-5p, mmu-miR-33-5p, mmu-miR-141-3p, mmu-miR-2136, mmu-miR-669c-3p, mmu-let-7i-5p, mmu-miR-1961,
mmu-miR-3473a, mmu-miR-199b-3p, mmu-miR-105, mmu-miR-1907, mmu-miR-3470a, mmu-miR-2183, mmu-miR-541-5p, mmu-miR-155-5p, mmu-miR-210-3p, mmu-miR-1912-3p, mmu-miR-3102-3p, mmu-miR-5107-5p, mmu-miR-29c-3p, mmu-miR-669e-5p, mmu-miR-3067-5p, mmu-miR-124-3p, mmu-miR-546, mmu-miR-140-5p, mmu-miR-324-3p, mmu-miR-330-5p, mmu-miR-181d-5p, mmu-miR-295-3p, mmu-miR-5125, mmu-miR-455-5p, mmu-miR-3071-5p,
mmu-miR-338-3p, mmu-miR-362-5p, mmu-miR-466h-5p, mmu-miR-297c-5p, mmu-miR-466p-3p, mmu-miR-466o-3p, mmu-miR-15a-5p, mmu-miR-199a-5p, mmu-miR-25-3p, mmu-miR-1981-5p, mmu-miR-410-3p, mmu-miR-1188-5p, mmu-miR-503-5p, mmu-miR-148b-3p, mmu-miR-126a-5p, mmu-miR-3971, mmu-miR-128-3p, mmu-miR-21a-3p, mmu-miR-342-3p, mmu-miR-3097-5p, mmu-miR-1896, mmu-miR-451a, mmu-miR-34c-5p, mmu-miR-1298-5p, mmu-miR-181c-5p,
mmu-miR-185-5p, mmu-miR-466e-5p, mmu-miR-5120, mmu-miR-703, mmu-miR-3087-3p, mmu-miR-32-5p, mmu-miR-3072-3p, mmu-miR-3572-3p, mmu-miR-758-3p, mmu-miR-466i-3p, mmu-miR-425-5p, mmu-miR-434-3p, mmu-miR-669b-5p, mmu-miR-501-5p, mmu-miR-706, mmu-miR-384-3p, mmu-miR-380-3p, mmu-miR-1953, mmu-miR-26a-5p, mmu-miR-190a-5p, mmu-miR-1195, mmu-miR-1971, mmu-miR-3085-3p, mmu-miR-712-5p, mmu-let-7f-5p,
mmu-miR-687, mmu-miR-3064-3p, mmu-miR-665-3p, mmu-miR-1983, mmu-miR-412-3p, mmu-miR-743a-3p, mmu-miR-1187, mmu-miR-7073-3p, mmu-miR-709, mmu-let-7d-5p, mmu-miR-106a-5p, mmu-miR-511-3p, mmu-miR-322-5p, mmu-miR-466l-5p, mmu-miR-3083-5p, mmu-let-7e-5p, mmu-let-7b-5p, mmu-miR-344d-3p, mmu-miR-495-3p, mmu-miR-759, mmu-miR-186-5p, mmu-miR-1933-3p, mmu-miR-212-3p, mmu-miR-5098, mmu-miR-669a-3p,
mmu-miR-690, mmu-miR-343, mmu-miR-497a-5p, mmu-miR-6365, mmu-miR-340-5p, mmu-miR-377-3p, mmu-miR-694, mmu-miR-380-5p, mmu-miR-29b-3p, mmu-miR-471-5p, mmu-miR-590-3p, mmu-miR-668-3p, mmu-miR-1192, mmu-let-7g-5p, mmu-miR-504-5p, mmu-miR-669a-3-3p, mmu-miR-19b-3p, mmu-miR-883b-5p, mmu-miR-453, mmu-miR-1938, mmu-miR-297b-5p, mmu-miR-378a-3p, mmu-miR-5119, mmu-miR-3965, mmu-miR-3473b,
mmu-miR-17-5p, mmu-miR-148a-3p, mmu-miR-323-5p, mmu-miR-181a-5p, mmu-miR-135a-5p, mmu-miR-367-3p, mmu-miR-224-5p, mmu-miR-34a-5p, mmu-miR-1199-5p, mmu-miR-98-5p, mmu-miR-326-3p, mmu-miR-674-5p, mmu-miR-92b-3p, mmu-miR-325-3p, mmu-miR-673-5p, mmu-miR-466b-3p, mmu-miR-202-5p, mmu-miR-466i-5p, mmu-miR-742-3p, mmu-miR-669m-5p, mmu-miR-10a-5p, mmu-miR-20a-5p, mmu-miR-291a-3p, mmu-miR-1198-5p, mmu-miR-3097-3p,
mmu-miR-466h-3p, mmu-miR-470-5p, mmu-miR-199a-3p, mmu-miR-696, mmu-miR-1954, mmu-miR-466q, mmu-miR-335-3p, mmu-miR-22-3p, mmu-miR-3057-5p, mmu-miR-466f-3p, mmu-miR-3073a-5p, mmu-miR-181b-5p, mmu-miR-298-5p, mmu-miR-466g, mmu-miR-3098-5p, mmu-miR-152-3p, mmu-miR-207, mmu-miR-466c-3p, mmu-miR-20b-5p, mmu-miR-544-5p, mmu-miR-741-3p, mmu-miR-431-5p, mmu-miR-92a-3p, mmu-miR-129-1-3p, mmu-miR-16-5p,
mmu-miR-7b-5p, mmu-miR-3058-5p, mmu-miR-3470b, mmu-miR-149-5p, mmu-miR-3059-5p, mmu-miR-302d-3p, mmu-miR-3473d, mmu-miR-329-3p, mmu-miR-200a-3p, mmu-miR-466l-3p, mmu-miR-466j, mmu-miR-1897-5p, mmu-miR-144-3p, mmu-miR-150-5p, mmu-miR-669o-3p, mmu-miR-301b-3p, mmu-miR-3082-5p, mmu-miR-717, mmu-miR-1947-5p, mmu-miR-122-5p, mmu-miR-770-3p, mmu-miR-96-5p, mmu-miR-297a-5p, mmu-miR-99b-5p, mmu-miR-654-3p,
mmu-miR-466m-3p, mmu-miR-302c-3p, mmu-miR-3102-5p, mmu-miR-27a-3p, mmu-miR-544-3p, mmu-miR-804, mmu-miR-702-3p, mmu-miR-9-5p, mmu-miR-692, mmu-miR-466k, mmu-miR-3069-3p, mmu-miR-664-3p, mmu-miR-3074-2-3p, mmu-miR-1894-5p, mmu-miR-345-3p, mmu-miR-136-5p, mmu-miR-223-3p, mmu-miR-3066-5p, mmu-miR-3094-5p, mmu-miR-501-3p, mmu-let-7a-5p, mmu-miR-463-3p, mmu-miR-467f, mmu-miR-137-3p, mmu-miR-466a-5p,
mmu-miR-5116, mmu-miR-466p-5p, mmu-miR-882, mmu-miR-10b-5p, mmu-miR-698-3p, mmu-miR-3064-5p, mmu-miR-1970, mmu-miR-1960, mmu-miR-3089-5p, mmu-miR-1904, mmu-miR-299a-3p, mmu-miR-3105-3p, mmu-miR-15b-5p, mmu-miR-34b-5p, mmu-miR-3110-5p, mmu-miR-592-5p, mmu-miR-369-3p, mmu-miR-362-3p, mmu-miR-135b-5p, mmu-miR-1a-3p, mmu-miR-467b-5p, mmu-miR-363-5p, mmu-miR-666-3p, mmu-miR-450b-5p, mmu-miR-296-3p,
mmu-miR-100-5p, mmu-miR-466m-5p, mmu-miR-5127, mmu-miR-7a-1-3p, mmu-miR-374b-5p, mmu-miR-7a-2-3p, mmu-miR-686
